Set: TG(15:0/22:5(7Z,10Z,13Z,16Z,19Z)/22:2(13Z,16Z))
Species: Homo sapiens
Database: Harmonizome dataset HMDB Metabolites of Enzymes
Link: http://www.hmdb.ca/metabolites/HMDB43762
Set type: metabolite
Association: protein-metabolite associations by manual literature curation
Measurement: association by literature curation

Genes (34):
- PNPLA3 (patatin like domain 3, 1-acylglycerol-3-phosphate O-acyltransferase)
- APOB (apolipoprotein B)
- SLC27A1 (solute carrier family 27 member 1)
- CPT2 (carnitine palmitoyltransferase 2)
- MTTP (microsomal triglyceride transfer protein)
- LIPA (lipase A, lysosomal acid type)
- APOA1 (apolipoprotein A1)
- LIPG (lipase G, endothelial type)
- MGLL (monoglyceride lipase)
- P4HB (prolyl 4-hydroxylase subunit beta)
- CPT1A (carnitine palmitoyltransferase 1A)
- PLB1 (phospholipase B1)
- CETP (cholesteryl ester transfer protein)
- PNLIP (pancreatic lipase)
- APOC3 (apolipoprotein C3)
- DGAT1 (diacylglycerol O-acyltransferase 1)
- LPL (lipoprotein lipase)
- APOE (apolipoprotein E)
- APOA4 (apolipoprotein A4)
- LIPE (lipase E, hormone sensitive type)
- CES1 (carboxylesterase 1)
- PNPLA4 (patatin like domain 4, phospholipase and triacylglycerol lipase)
- APOA5 (apolipoprotein A5)
- CD36 (CD36 molecule (CD36 blood group))
- MOGAT3 (monoacylglycerol O-acyltransferase 3)
- MOGAT1 (monoacylglycerol O-acyltransferase 1)
- LIPC (lipase C, hepatic type)
- PNLIPRP1 (pancreatic lipase related protein 1)
- PNLIPRP2 (pancreatic lipase related protein 2 (gene/pseudogene))
- DGAT2 (diacylglycerol O-acyltransferase 2)
- CPT1B (carnitine palmitoyltransferase 1B)
- LIPF (lipase F, gastric type)
- CEL (carboxyl ester lipase)
- MOGAT2 (monoacylglycerol O-acyltransferase 2)
